# TG(22:1(13Z)/18:3(6Z,9Z,12Z)/18:3(6Z,9Z,12Z))

Organism: Homo sapiens
Source: Harmonizome dataset HMDB Metabolites of Enzymes
Set type: metabolite
Association: protein-metabolite associations by manual literature curation
Measurement: association by literature curation

Genes (34):
APOA1 APOA4 APOA5 APOB APOC3 APOE CD36 CEL CES1 CETP CPT1A CPT1B CPT2 DGAT1 DGAT2 LIPA LIPC LIPE LIPF LIPG LPL MGLL MOGAT1 MOGAT2 MOGAT3
MTTP P4HB PLB1 PNLIP PNLIPRP1 PNLIPRP2 PNPLA3 PNPLA4 SLC27A1

Link: http://www.hmdb.ca/metabolites/HMDB51683
